# VERUBULIN

Organism: Homo sapiens
Source: DGIdb

Targets (15):
- TUBA1A (tubulin alpha 1a): negative modulator; ChEMBL
- TUBA1B (tubulin alpha 1b): negative modulator; ChEMBL
- TUBA1C (tubulin alpha 1c): negative modulator; ChEMBL
- TUBA3C (tubulin alpha 3c): negative modulator; ChEMBL
- TUBA3E (tubulin alpha 3e): negative modulator; ChEMBL
- TUBA4A (tubulin alpha 4a): negative modulator; ChEMBL
- TUBB (tubulin beta class I): negative modulator; ChEMBL, TTD
- TUBB1 (tubulin beta 1 class VI): negative modulator; ChEMBL
- TUBB2A (tubulin beta 2A class IIa): negative modulator; ChEMBL
- TUBB2B (tubulin beta 2B class IIb): negative modulator; ChEMBL
- TUBB3 (tubulin beta 3 class III): negative modulator; ChEMBL
- TUBB4A (tubulin beta 4A class IVa): negative modulator; ChEMBL
- TUBB4B (tubulin beta 4B class IVb): negative modulator; ChEMBL
- TUBB6 (tubulin beta 6 class V): negative modulator; ChEMBL
- TUBB8 (tubulin beta 8 class VIII): negative modulator; ChEMBL
